Set: negative regulation of transforming growth factor beta receptor signaling pathway (GO:0030512)
Species: Caenorhabditis elegans
Database: WormEnrichr library GO Biological Process AutoRIF
Set type: genes linked to the term through PubMed papers that mention both

Genes (15):
daf-1, age-1, daf-8, daf-7, gpn-1, lon-2, sma-6, daf-16, daf-14, sta-1, dbl-1, daf-3, daf-2, daf-4, sma-4
